# Paralysed

Organism: Homo sapiens
Source: DisGeNET, curated associations
Class: Finding

Associated genes (9):
- BCHE (butyrylcholinesterase): score 0.40; CTD; 10 papers
- TRPM7 (transient receptor potential cation channel subfamily M member 7): score 0.40; CTD; 1 papers
- APP (amyloid beta precursor protein): score 0.30; CTD; 5 papers
- ATP7A (ATPase copper transporting alpha): score 0.30; CTD; 1 papers
- CHRND (cholinergic receptor nicotinic delta subunit): score 0.30; CTD; 1 papers
- INS (insulin): score 0.30; CTD; 1 papers
- MOG (myelin oligodendrocyte glycoprotein): score 0.30; CTD; 1 papers
- SIRT1 (sirtuin 1): score 0.30; CTD; 1 papers
- UNC45B (unc-45 myosin chaperone B): score 0.30; CTD; 1 papers

UMLS: C0522224
